Darifenacin
Homo sapiens, DSigDB

Evidence: approved drug, PubChem bioassay activity

Targets (5):
- CHRM3 (cholinergic receptor muscarinic 3): Ki 0.00084 uM; Ki 0.0013 uM
- CHRM4 (cholinergic receptor muscarinic 4): Ki 0.0086 uM
- CHRM5 (cholinergic receptor muscarinic 5): Ki 0.0023 uM
- CHRM2 (cholinergic receptor muscarinic 2): Ki 0.047 uM; Ki 0.05 uM
- CHRM1 (cholinergic receptor muscarinic 1): Ki 0.0055 uM
